Phenotype: rhombomere 5
Organism: Danio rerio
Source: ZFIN single-gene phenotypes, by affected structure or process
Aspect: zebrafish anatomy
Hindbrain segment or neuromere posterior to rhombomere 4.
Identifier: ZFA:0000823
Synonyms: r5
Parent terms: is a rhombomere
Child terms with annotated genes: MiD2cm (1)

Genes whose perturbation gives this phenotype (31):
- aldh1a2 (aldehyde dehydrogenase 1 family, member A2): (decreased distance somite 1) aldh1a2<i26/i26> ZDB-PUB-011002-4; (increased length) aldh1a2<i26/i26> ZDB-PUB-011002-4; (decreased distance somite 1) WT + MO1-aldh1a2 + MO2-aldh1a2 ZDB-PUB-011002-4
- apex1 (apurinic/apyrimidinic endodeoxyribonuclease 1): (decreased amount) WT + MO4-apex1 ZDB-PUB-190427-6
- bmp2b (bone morphogenetic protein 2b): (left side fused with rhombomere 5 right side) WT + MO1-bmp2b ZDB-PUB-040216-28; (left side fused with rhombomere 5 right side) bmp2b<ta72a/ta72a> ZDB-PUB-040216-28
- bmp7a (bone morphogenetic protein 7a): (left side fused with rhombomere 5 right side) WT + MO1-bmp7a ZDB-PUB-040216-28
- cdh11 (cadherin 11, type 2, OB-cadherin (osteoblast)): (shape) WT + MO2-cdh11 ZDB-PUB-090716-3
- cyp26b1 (cytochrome P450 family 26 subfamily B member 1): (decreased width) WT + MO3-cyp26b1 ZDB-PUB-070711-40
- efnb3b (ephrin B3b): (spatial pattern) efnb3b<fci9/fci9> ZDB-PUB-190911-8; (posterior margin decreased distribution) efnb3b<fci9/fci9> ZDB-PUB-190911-8; (posterior margin absent) efnb3b<fci9/fci9> ZDB-PUB-190911-8
- egr2b (early growth response 2b): (absent) egr2b<fh227/fh227> ZDB-PUB-180807-7; (decreased amount) egr2b<fh227/fh227> ZDB-PUB-131024-4; (decreased amount) egr2b<fh227/fh227>; zf2225Tg ZDB-PUB-180807-7; 2 more
- epha4a (eph receptor A4a): (spatial pattern) epha4a<fci5/fci5> ZDB-PUB-190911-8; (posterior margin decreased distribution) epha4a<fci5/fci5> ZDB-PUB-190911-8; (spatial pattern) epha4a<fci6/fci6> ZDB-PUB-190911-8; 8 more
- ezh2 (enhancer of zeste 2 polycomb repressive complex 2 subunit): (decreased amount) ezh2<hu5670/hu5670> ZDB-PUB-160506-10
- fgf8a (fibroblast growth factor 8a): (decreased thickness) fgf8a<ti282a/ti282a> ZDB-PUB-081031-1
- gas6 (growth arrest specific 6): (absent) gas6<um296/um296> ZDB-PUB-180628-1
- gbx2 (gastrulation brain homeobox 2): (apoptotic) WT + MO1-gbx2 ZDB-PUB-110317-13
- hnf1ba (HNF1 homeobox Ba): (morphology) hnf1ba<hi2169Tg/hi2169Tg> ZDB-PUB-081029-2; (decreased amount) hnf1ba<hi2169Tg/hi2169Tg> ZDB-PUB-180628-1; (morphology) hnf1ba<hi2169Tg/hi2169Tg> + MO2-hnf1ba ZDB-PUB-081029-2; 4 more
- hoxb1a (homeobox B1a): (decreased amount) hoxb1a<sa1191/sa1191> ZDB-PUB-180303-2
- hoxb1b (homeobox B1b): (decreased distribution) hoxb1b<ua1006/ua1006> ZDB-PUB-180303-2; (anterior/posterior compartment boundary decreased distribution) hoxb1b<ua1006/ua1006> ZDB-PUB-180303-2; (anterior/posterior compartment boundary spatial pattern) hoxb1b<ua1006/ua1006> ZDB-PUB-180303-2; 2 more
- hsbp1b (heat shock factor binding protein 1b): (decreased distribution) WT + MO1-hsbp1b ZDB-PUB-140303-9
- inppl1a (inositol polyphosphate phosphatase like 1a): (increased width) WT + MO1-inppl1a ZDB-PUB-100719-39
- kcnh1a (potassium voltage-gated channel subfamily H member 1a): (decreased thickness) AB/TU + MO1-kcnh1a ZDB-PUB-120830-39
- kcnh1b (potassium voltage-gated channel subfamily H member 1b): (decreased thickness) AB/TU + MO1-kcnh1b ZDB-PUB-120830-39
- mafba (MAF bZIP transcription factor Ba): (anterior/posterior compartment boundary absent) mafba<b337/b337> (AB) ZDB-PUB-970127-5; (absent) mafba<b337/b337> ZDB-PUB-180628-1; (rhombomere boundary formation arrested) mafba<b337/b337> (AB) ZDB-PUB-980120-2; 7 more
- mcm5 (minichromosome maintenance complex component 5): (cranial motor neuron increased amount) AB + MO1-mcm5 ZDB-PUB-210616-37; (cranial motor neuron increased amount) mcm5<zf3604/zf3604> (AB) ZDB-PUB-210616-37
- ppp1r12a (protein phosphatase 1, regulatory subunit 12A): (posterior margin increased distribution) WT + CRISPR1-ppp1r12a ZDB-PUB-190911-8; (posterior margin increased distribution) WT + MO2-ppp1r12a ZDB-PUB-190911-8
- rest (RE1-silencing transcription factor): (facial nerve motor nucleus has extra parts of type motor neuron neuron projection) rest<sbu29/sbu29>; rw0Tg ZDB-PUB-150315-2; (facial nerve motor nucleus increased volume) rest<sbu29/sbu29>; ch100Tg ZDB-PUB-150315-2; (facial nerve motor nucleus has extra parts of type motor neuron neuron projection) rest<sbu29/+>; rw0Tg ZDB-PUB-150315-2; 2 more
- smad5 (SMAD family member 5): (increased length) smad5<dtc24/dtc24> ZDB-PUB-040216-28; (increased length) WT + MO1-smad5 ZDB-PUB-040216-28
- smchd1 (structural maintenance of chromosomes flexible hinge domain containing 1): (mislocalised) smchd1<ns301/ns301> (AB) ZDB-PUB-220625-1
- sox32 (SRY-box transcription factor 32): (branchiomotor neuron mislocalised anteriorly) rw0Tg + MO1-sox32 ZDB-PUB-130905-5
- spry4 (sprouty homolog 4 (Drosophila)): (physical object quality) WT + MO3-spry4 ZDB-PUB-110103-6; (increased area) WT + MO3-spry4 ZDB-PUB-110103-6
- trappc11 (trafficking protein particle complex subunit 11): (decreased amount) AB + MO1-trappc11 ZDB-PUB-230226-32
- vangl2 (VANGL planar cell polarity protein 2): (lacks all parts of type branchiomotor neuron) vangl2<tc240/tc240>; ch100Tg ZDB-PUB-130905-5
- wwtr1 (WW domain containing transcription regulator 1): (posterior margin absent) WT + MO1-wwtr1 ZDB-PUB-190911-8

Further genes annotated to more specific terms (1):
dcc
